# Sant-myb domain proteins (SANT-MYB)

Organism: Drosophila melanogaster
Source: FlyBase gene groups

Sant-myb domain transcription regulators (SANT-MYB-TR) (12):
CoRest, Gug, CG16779, Smr, MTA1-like, CG1620, CG10565, CG7556, Cdc5, Ada2b, E(z), CG31875

Sant-myb domain transcription factors (SANT-MYB-TF) (4):
- apt (apontic)
- Bdp1 (B double prime 1)
- Myb (Myb oncogene-like)
- Pbp95 (PSEA-binding protein 95kD)

Identifier: FBgg0000760
Child terms with annotated genes: Sant-myb domain transcription regulators (SANT-MYB-TR) (12); Sant-myb domain transcription factors (SANT-MYB-TF) (4)
